TESK2 (testis associated actin remodelling kinase 2)
Homo sapiens, KEA3, BioGRID 2021 library

Content: binding partners from BioGRID

Interacting proteins (68):
GAB2, CGN, PLEKHA7, FAM53C, YWHAB, RAB3IP, KIF13B, STARD13, GIGYF2, TBC1D25, EDC3, GIGYF1, LARP1, KSR1, DEPDC1B, SRGAP2, SYDE1, MAGI1, LPIN3, NADK, ZBTB21, MELK, PLEKHA5, HSP90AA1, SRSF12,
KIF1C, INPP5E, PHLDB2, MAP3K21, KCTD3, NAV1, FAM110B, RPTOR, HSP90AA5P, SH3BP4, LRFN1, RASAL2, CDK16, USP21, DENND1A, RTKN, DENND4C, HDAC7, SH3RF3, ZNF638, PPM1H, LIMA1, HDAC4, NF1, MAPKAP1,
AFDN, SH3PXD2A, CAMSAP2, EIF4E2, ZBTB1, MAST3, FAM110A, DENND4A, PTPN14, CDC25C, SIPA1L1, TIAM1, CBY1, ANKRD34A, CDC25B, DCLK1, AGAP1, EID1
